microRNA set: adenylate cyclase-activating dopamine receptor signaling pathway (GO:0007191)
Species: Homo sapiens
Database: miEAA, GO Annotations indirect mature

microRNAs (118):
hsa-let-7b-5p, hsa-miR-1-3p, hsa-miR-101-3p, hsa-miR-103a-3p, hsa-miR-106a-5p, hsa-miR-106b-5p, hsa-miR-1227-3p, hsa-miR-1252-3p, hsa-miR-1252-5p, hsa-miR-125a-3p, hsa-miR-1277-5p, hsa-miR-1287-5p, hsa-miR-1299, hsa-miR-132-3p, hsa-miR-136-5p, hsa-miR-142-3p, hsa-miR-155-5p, hsa-miR-15a-5p, hsa-miR-15b-5p, hsa-miR-16-1-3p, hsa-miR-16-5p, hsa-miR-17-5p, hsa-miR-188-3p, hsa-miR-18a-3p, hsa-miR-18a-5p,
hsa-miR-18b-5p, hsa-miR-195-5p, hsa-miR-199a-3p, hsa-miR-199b-3p, hsa-miR-203a-3p, hsa-miR-205-5p, hsa-miR-20a-5p, hsa-miR-20b-5p, hsa-miR-212-3p, hsa-miR-212-5p, hsa-miR-218-5p, hsa-miR-219b-5p, hsa-miR-222-5p, hsa-miR-2278, hsa-miR-2392, hsa-miR-26b-5p, hsa-miR-302a-5p, hsa-miR-3064-3p, hsa-miR-30a-5p, hsa-miR-3120-3p, hsa-miR-3129-5p, hsa-miR-3135b, hsa-miR-3138, hsa-miR-320a-3p, hsa-miR-320b,
hsa-miR-324-3p, hsa-miR-324-5p, hsa-miR-331-3p, hsa-miR-335-5p, hsa-miR-3622b-5p, hsa-miR-3664-3p, hsa-miR-3665, hsa-miR-376a-3p, hsa-miR-376b-3p, hsa-miR-377-5p, hsa-miR-382-5p, hsa-miR-3907, hsa-miR-3928-3p, hsa-miR-3978, hsa-miR-424-5p, hsa-miR-425-3p, hsa-miR-4274, hsa-miR-4280, hsa-miR-432-3p, hsa-miR-432-5p, hsa-miR-4433a-3p, hsa-miR-4519, hsa-miR-4520-3p, hsa-miR-4524b-3p, hsa-miR-4533,
hsa-miR-4540, hsa-miR-4642, hsa-miR-4713-5p, hsa-miR-4735-3p, hsa-miR-4768-3p, hsa-miR-4782-5p, hsa-miR-4793-5p, hsa-miR-4795-5p, hsa-miR-493-3p, hsa-miR-497-5p, hsa-miR-504-5p, hsa-miR-516b-5p, hsa-miR-5196-3p, hsa-miR-519d-3p, hsa-miR-532-3p, hsa-miR-5692a, hsa-miR-5706, hsa-miR-582-5p, hsa-miR-589-3p, hsa-miR-6073, hsa-miR-6125, hsa-miR-6128, hsa-miR-615-3p, hsa-miR-629-3p, hsa-miR-6501-3p,
hsa-miR-6755-5p, hsa-miR-6771-5p, hsa-miR-6786-3p, hsa-miR-6804-5p, hsa-miR-6838-3p, hsa-miR-6838-5p, hsa-miR-6847-3p, hsa-miR-6867-3p, hsa-miR-6881-3p, hsa-miR-766-5p, hsa-miR-874-5p, hsa-miR-875-3p, hsa-miR-877-3p, hsa-miR-888-3p, hsa-miR-889-3p, hsa-miR-891a-5p, hsa-miR-93-5p, hsa-miR-942-5p
